Broad phalanx
Homo sapiens, Human Phenotype Ontology gene annotations

Increased side-to-side width of one or more phalanges of the fingers or toes.

Identifier: HP:0006009
Synonyms: Broad phalanges; Wide digital bones; Wide phalanges; Widened phalanges
Parent terms: is a Broad long bones; is a Abnormal digit morphology
Child terms with annotated genes: Widened distal phalanges (4); Broad phalanges of the hand (123); Broad phalanx of the toes (48)

Genes with this phenotype in their diseases (10):
- BGN (biglycan): X-linked spondyloepimetaphyseal dysplasia (OMIM:300106)
- DDR2 (discoidin domain receptor tyrosine kinase 2): spondyloepimetaphyseal dysplasia-short limb-abnormal calcification syndrome (OMIM:271665)
- DNMT3A (DNA methyltransferase 3 alpha): Heyn-Sproul-Jackson syndrome (OMIM:618724)
- FGFR1 (fibroblast growth factor receptor 1): osteoglophonic dysplasia (OMIM:166250)
- NPR2 (natriuretic peptide receptor 2): acromesomelic dysplasia 1, Maroteaux type (OMIM:602875)
- PDE4D (phosphodiesterase 4D): PDE4D haploinsufficiency syndrome (ORPHA:439822, very frequent)
- PRKG2 (protein kinase cGMP-dependent 2): acromesomelic dysplasia 4 (OMIM:619636, 2/2)
- PUF60 (poly(U) binding splicing factor 60): Intellectual disability-cardiac anomalies-short stature-joint laxity syndrome (ORPHA:508498, occasional)
- RAB33B (RAB33B, member RAS oncogene family): Smith-McCort dysplasia 2 (OMIM:615222, 1/1)
- SLC26A2 (solute carrier family 26 member 2): Atelosteogenesis type II (ORPHA:56304, frequent)

Further genes annotated to more specific terms (148):
BPTF, PCDHGC4, DMXL2, MEGF8, RBM8A, SRCAP, SUMF1, PNKP, EXOSC2, G6PC3, DVL1, RERE, B3GALT6, COL11A1, EXTL3, CASK, SATB2, CACNA1E, SCN2A, MSX2, SALL4, RAB23, GNAS, HOXA13, SMOC1,
CTCF, ADAMTS10, IFIH1, PIGP, SIAH1, SNIP1, WDR19, SUZ12, DHX30, PSMD12, SCN1B, GPC4, RLIM, PIGQ, GLI3, ALX4, TBX5, SIK1, PAN2, IFT56, SLC32A1, KNSTRN, NEUROD2, DVL3, KCNJ8,
FBXO11, COL10A1, BICRA, MED25, CDKL5, HNRNPR, BMPR1A, MED12, GJA5, GJA8, ROR2, KCNH1, BMP2, WLS, FGFR2, GDF6, HS2ST1, GPC3, TRPM3, WNT5A, DNM1L, GRM7, KCTD1, TRIM8, ZNF668,
OTUD6B, FLNB, ABCC9, PACS1, SLC13A1, ADNP, MAP3K7, ARX, MIR140, GRIN1, SALL1, GNAO1, FBN1, NOG, PTEN, NXN, INPPL1, MEG3, FLI1, DACT1, KIF22, KCNA1, PRKD1, HYAL2, SMARCA2,
MEIS2, CREBBP, PIK3CD, EFNB1, SETD5, EED, POGZ, EZH2, FGF9, RMP64, RHOBTB2, GATAD2B, LMBR1, MAN2C1, BORCS8, OFD1, TWIST1, GATA4, FGFR3, FLNA, LGI1, IFT122, USP9X, NSD1, SLC6A1,
CHST3, B3GAT3, XYLT1, CBFB, PYCR2, SMO, SLC6A11, RNU5B-1, DLK1, ZNF141, COL2A1, PIGB, RNU4ATAC, HPGD, PPP2R3C, AMMECR1, ACAN, RTL1, H3-3A, EP300, HOXD13, GDF5, SLC25A22
